Transcription factor: USF1 (upstream transcription factor 1)
Species: Homo sapiens
Database: ChEA3 tissue library, liver
Content: genes co-expressed with the factor in samples of this tissue

Co-expressed genes (300):
RP11-93O17.2, CELF5, RP11-43P5.1, HMGN1P14, FAM110D, SYT14, ADRB1, CSF2RA, ZNF66, CACNA1A, PCNX2, RP11-358L22.2, RP5-994D16.11, UBTFL9, RNASEH2B, MTHFD2P1, GPR85, RPGRIP1, DNAJB5P1, PPM1N, TRIM72, CTD-2062F14.2, EYA1, GCM1, RP11-820K3.2,
LLNLF-187D8.1, CDKL1, PPIL6, PCDHB1, DCUN1D3, CD3G, MYOG, RPS2P45, RP11-112L18.1, BCDIN3D, SERAC1, EFR3B, RP5-928E24.4, TRO, NEK8, LRRC37A, GBP1P1, ZNF688, RAD52, RPS3AP46, LMO3, OR7E148P, DCLRE1C, ALG14, GPATCH2,
KIAA1210, GRIA4, AC003002.6, TRIML2, RP11-350G24.2, ZNF284, CBLIF, CDC42SE1, MYO3B, TOX4, CPEB1, WNT3, EMX2, FBXL17, GDPGP1, CNKSR2, CNR2, SFI1, RP11-435I10.5, BLTP3A, OR7E55P, TRIM41, ANKRD13D, RPL3, CYP2T3P,
ZNF268, SCUBE1, FGF8, RPL7AP64, RBM14-RBM4, KXD1, ELAVL3, CYCSP35, NOP58, FAM76A, RP11-701H24.9, SENP2, TIMM50, MAGED4, MAB21L1, ARHGAP44, RPL23A, TIAL1, SCRG1, RP11-540D14.8, ZNF70, PHB2, RP11-113I24.1, RP11-451G4.2, DPP6,
HTATSF1P1, RP11-154D6.2, GABBR2, AC091493.1, NOP56, MSX1, RP11-503N18.5, KB-1592A4.16, ZNF333, SLC25A48, FAM110B, PARD6B, C19orf44, RSRC1, CHST5, SLC26A4, PGBD4, HINT3, KLHL30, PIGX, SLU7, RP11-344N17.6, NXPE1, RP11-346J10.3, RP5-1106H14.1,
ERHP1, DDX43P1, RP11-451O18.1, FGF18, CFAP157, ADCY9, SUZ12P1, RP11-185O21.1, RBMXL3, ZRSR2, FAF2P1, RP11-584P21.4, ZNF280B, LNP1, CSKMT, KRTAP5-4, GRM3, RP5-1121H13.1, RP11-308D16.1, MIR9-1HG, MTCYBP15, RP11-708H21.1, RNASEH1, FABP2, SUMO2P6,
DBX1, ATP5PBP7, AC104297.1, MAPK6P4, RP11-54I5.1, AC009506.2, AC004386.4, DNAJB12, HAUS5, RP11-537I16.2, RPL34P18, SNHG33, KCNJ13, IL5RA, RANBP1, ZNF320, RP5-862P8.3, CDC5L, RP11-146N23.1, C12orf57, RP11-354K4.1, RHD, SNHG32, KLLN, SMARCC2,
CTC1, CTD-2033A16.2, ZNF652, SHOX, VDAC1P6, CH17-125A10.1, RP11-612J15.3, C10orf67, SLC60A2P1, TBR1, RP3-468K18.7, ARHGEF40, ZNF414, ZNF100, VAMP2, AFG3L2P1, RP3-425C14.7, AC008686.1, ZSWIM1, U2AF1L4, FKBP9P1, RAD54L2, ZSCAN23, SDC3, RIPPLY3,
EIF1AXP2, ZNF546, PRPF3, TPTE2P2, SPATA17, PDGFA, ATP4A, ZNF26, GS1-304P7.2, KB-1247B1.1, SLC30A7, TAF1D, UBTFL11, CPA2, SCAND3, RPS6P7, THEM7P, KCNK16, CABYR, WBP1, KIF3B, AC083899.1, OR2A13P, TNFSF13B, UST,
MRPL57P7, PSG2, COL11A2P1, RP11-262M14.2, DDX39B, KB-1183D5.16, NMD3, COX6B1P3, CCR4, TNFRSF13C, MALRD1, IGFL2, CRB1, RP11-552E4.3, IRF3, OR5P2, UBAP2, CEP83, MIMS1, RBMX, RP11-420K10.1, MIX23P1, GNL3, BROX, C4orf51,
RP11-480O10.2, RP11-98L5.5, RP11-509P12.1, H4C2, ZDHHC15, STAG2, CCAR1, KCNA4, OR52W1, ZNF527, DKC1, MMACHC, RPL9P16, RP11-477G18.1, RPS23P3, EIF4A2, FSD2, RPL32, RP3-468K18.5, CH17-140K24.5, AC002542.2, RP11-28P17.3, KHDC1, AKIRIN1P2, ADH5P2,
APOOP1, EEF1GP7, PTCHD3P3, LRRC4C, CTD-2554C21.1, MRPL9P1, OR7E24, CTD-2049O17.1, ZNF285CP, KCNJ3, C9orf78, RP11-221H10.2, COX7C, PLAG1, PUS1, SPPL2B, OR8D4, MARCKSL1P1, RAD51C, SRGAP2B, HMGB3P17, KAT7, CD47, CCNDBP1, PDGFRL
